# mast-cell sarcoma

Organism: Homo sapiens
Source: Harmonizome dataset DISEASES Text-mining Gene-Disease Association Evidence Scores
Set type: disease
Association: gene-disease associations from automated text-mining of biomedical literature
Measurement: association by text-mining

Genes (12):
FIP1L1 KIT FCGR1A CMA1 CXCR4 C5AR1 PDGFRA IFNA2 CCR5 CD68 F8 MPO
